Voltage-gated potassium channel Kv1.2 (KCNA2)
Therapeutic Target Database, literature-reported target

Gene: KCNA2
Synonyms: Voltage-gated potassium channel subunit Kv1.2; Voltage-gated potassium channel HBK5; Voltage-gated K(+) channel HuKIV; Potassium voltage-gated channel subfamily A member 2; NGK1
Class: Voltage-gated ion channel
Function: Prevents aberrant action potential firing and regulates neuronal output. Forms tetrameric potassium-selective channels through which potassium ions pass in accordance with their electrochemical gradient. The channel alternates between opened and closed conformations in response to the voltage difference across the membrane. Can form functional homotetrameric channels and heterotetrameric channels that contain variable proportions of KCNA1, KCNA2, KCNA4, KCNA5, KCNA6, KCNA7, and possibly other family members as well; channel properties depend on the type of alpha subunits that are part of the channel. Channel properties are modulated by cytoplasmic beta subunits that regulate the subcellular location of the alpha subunits and promote rapid inactivation of delayed rectifier potassium channels. In vivo, membranes probably contain a mixture of heteromeric potassium channel complexes, making it difficult to assign currents observed in intact tissues to any particular potassium channel family member. Homotetrameric KCNA2 forms a delayed-rectifier potassium channel that opens in response to membrane depolarization, followed by slow spontaneous channel closure. In contrast, a heteromultimer formed by KCNA2 and KCNA4 shows rapid inactivation. Regulates neuronal excitability and plays a role as pacemaker in the regulation of neuronal action potentials. KCNA2-containing channels play a presynaptic role and prevent hyperexcitability and aberrant action potential firing. Response to toxins that are selective for KCNA2-containing potassium channels suggests that in Purkinje cells, dendritic subthreshold KCNA2-containing potassium channels prevent random spontaneous calcium spikes, suppressing dendritic hyperexcitability without hindering the generation of somatic action potentials, and thereby play an important role in motor coordination. Plays a role in the induction of long-term potentiation of neuron excitability in the CA3 layer of the hippocampus. May function as down-stream effector for G protein-coupled receptors and inhibit GABAergic inputs to basolateral amygdala neurons. May contribute to the regulation of neurotransmitter release, such as gamma-aminobutyric acid (GABA). Contributes to the regulation of the axonal release of the neurotransmitter dopamine. Reduced KCNA2 expression plays a role in the perception of neuropathic pain after peripheral nerve injury, but not acute pain. Plays a role in the regulation of the time spent in non-rapid eye movement (NREM) sleep. Voltage-gated potassium channel that mediates transmembrane potassium transport in excitable membranes, primarily in the brain and the central nervous system, but also in the cardiovascular system.

Drugs by highest clinical status
Investigative: mast cell degranulating peptide (blocker (channel blocker)); [14C]TEA (blocker (channel blocker))
